Set: Abnormal Mast Cell Physiology MP:0002423
Species: Mus musculus
Database: Enrichr library MGI Mammalian Phenotype Level 4 2024
Set type: genes associated with a phenotype
Resource: http://www.informatics.jax.org/

Genes (41):
- Tacr1 (tachykinin receptor 1)
- Enpp3 (ectonucleotide pyrophosphatase/phosphodiesterase 3)
- Adora3 (adenosine A3 receptor)
- Cma1 (chymase 1, mast cell)
- Ccr3 (C-C motif chemokine receptor 3)
- Fcgr2b (Fc receptor, IgG, low affinity IIb)
- Pim1 (Pim1, proto-oncogene, serine/threonine kinase)
- Gab2 (growth factor receptor bound protein 2-associated protein 2)
- Cblb (Cbl proto-oncogene b)
- Vamp8 (vesicle-associated membrane protein 8)
- Rgs13 (regulator of G-protein signaling 13)
- Fcer1g (Fc receptor, IgE, high affinity I, gamma polypeptide)
- C3 (complement component 3)
- P2rx7 (purinergic receptor P2X, ligand-gated ion channel, 7)
- Lat2 (linker for activation of T cells family, member 2)
- Cd300lf (CD300 molecule like family member F)
- Ormdl3 (ORM1-like 3 (S. cerevisiae))
- Lcn2 (lipocalin 2)
- Abcc1 (ATP-binding cassette, sub-family C member 1)
- Was (Wiskott-Aldrich syndrome)
- Cd300a (CD300A molecule)
- Trib3 (tribbles pseudokinase 3)
- Kit (Kit proto-oncogene receptor tyrosine kinase)
- Pak1 (p21 (RAC1) activated kinase 1)
- Il4 (interleukin 4)
- Ptgdr (prostaglandin D receptor)
- Nf1 (neurofibromin 1)
- Sac3d1 (SAC3 domain containing 1)
- Il2rg (interleukin 2 receptor, gamma chain)
- Ltb4r1 (leukotriene B4 receptor 1)
- Il5 (interleukin 5)
- Padi2 (peptidyl arginine deiminase, type II)
- Rhoh (ras homolog family member H)
- Mitf (melanogenesis associated transcription factor)
- Dusp2 (dual specificity phosphatase 2)
- Pip5k1b (phosphatidylinositol-4-phosphate 5-kinase, type 1 beta)
- Orai2 (ORAI calcium release-activated calcium modulator 2)
- Orai1 (ORAI calcium release-activated calcium modulator 1)
- Lilrb4a (leukocyte immunoglobulin-like receptor, subfamily B, member 4A)
- Ms4a2 (membrane-spanning 4-domains, subfamily A, member 2)
- Nfatc2 (nuclear factor of activated T cells, cytoplasmic, calcineurin dependent 2)
